Gene list: Mean Platelet Volume
Species: Homo sapiens
Database: Enrichr library PhenGenI Association 2021
Set type: genes mapped to variants associated with a trait
Resource: https://www.ncbi.nlm.nih.gov/gap/phegeni

Genes (48):
ANKMY1, AP2B1, ARHGEF3, BET1L, BRF1, CCDC71L, CD226, CD9, CFAP251, COX8BP, CTSZ, DNM3, DOCK8, DOK6, EHD3, EXOC3L4, F12, F2R, FAR2, GRK6, GRTP1, JMJD1C, KALRN, KIAA0232, KIF1B,
LOC100506606, MACROD2, MEF2C, MIR1273D, MIR1296, MIR4523, NFE2, NLRP6, NUAK2, PDYN, PTGES3, RNA5SP236, RNF145, RPL35AP35, SIRPA, SNORD59A, TAOK1, TBC1D14, TMCC2, TPM1, TPM4, TUBB1, VWF
